Gene list: Alpha/beta hydrolase fold-1
Species: Homo sapiens
Database: Enrichr library InterPro Domains 2019
Set type: genes whose proteins contain a domain or belong to a family
Resource: https://www.ebi.ac.uk/interpro/

Genes (28):
- ABHD1 (abhydrolase domain containing 1)
- ABHD10 (abhydrolase domain containing 10, depalmitoylase)
- ABHD11 (abhydrolase domain containing 11)
- ABHD14A (abhydrolase domain containing 14A)
- ABHD14B (abhydrolase domain containing 14B)
- ABHD16A (abhydrolase domain containing 16A, phospholipase)
- ABHD16B (abhydrolase domain containing 16B)
- ABHD2 (abhydrolase domain containing 2, acylglycerol lipase)
- ABHD3 (abhydrolase domain containing 3, phospholipase)
- ABHD4 (abhydrolase domain containing 4, N-acyl phospholipase B)
- ABHD5 (abhydrolase domain containing 5, lysophosphatidic acid acyltransferase)
- ABHD6 (abhydrolase domain containing 6, acylglycerol lipase)
- ABHD8 (abhydrolase domain containing 8)
- BPHL (biphenyl hydrolase like)
- EPHX2 (epoxide hydrolase 2)
- EPHX3 (epoxide hydrolase 3)
- EPHX4 (epoxide hydrolase 4)
- LIPA (lipase A, lysosomal acid type)
- LIPF (lipase F, gastric type)
- LIPK (lipase family member K)
- LIPM (lipase family member M)
- LIPN (lipase family member N)
- MEST (mesoderm specific transcript)
- MGLL (monoglyceride lipase)
- PPME1 (protein phosphatase methylesterase 1)
- SERHL (serine hydrolase like (pseudogene))
- SERHL2 (serine hydrolase like 2)
- SPG21 (SPG21 abhydrolase domain containing, maspardin)
